Organism: Homo sapiens
Source: Probes & Drugs

Targets (10):
- ALDH1A1 (aldehyde dehydrogenase 1 family member A1): biochemical pActivity 4.55
- AMPC: biochemical pActivity 4.75
- FBXO3 (F-box protein 3): biochemical pActivity 5.3
- GAA (alpha glucosidase): biochemical pActivity 5.15
- HTT (huntingtin): biochemical pActivity 5.05
- KDM4E (lysine demethylase 4E): biochemical pActivity 4.8
- LAP (Laryngeal adductor paralysis): biochemical pActivity 4.46
- POLB (DNA polymerase beta): biochemical pActivity 5.35
- RORC (RAR related orphan receptor C): biochemical pActivity 4.75
- SMN1 (survival of motor neuron 1, telomeric): biochemical pActivity 4.6

Compound: PD233341
